Organism: Homo sapiens
Source: GenCC gene-disease validity submissions

Genes (1):
- HARS1 (histidyl-tRNA synthetase 1): strong (autosomal dominant, Labcorp Genetics (formerly Invitae)) PMID:26072516; supportive (autosomal dominant, Orphanet) PMID:26072516; strong (autosomal dominant, PanelApp Australia) PMID:26072516 PMID:32333447

Disease: autosomal dominant Charcot-Marie-Tooth disease type 2W
Identifier: MONDO:0014711
